P-Cinnamoylphenol
Homo sapiens, Probes & Drugs

Targets (13):
- NFKB1 (nuclear factor kappa B subunit 1): cellular pActivity 4.62
- RELA (RELA proto-oncogene, NF-kB subunit): cellular pActivity 4.62
- GROL: biochemical pActivity 4.54
- PKM (pyruvate kinase M1/2): biochemical pActivity 4.7
- CYP3A4 (cytochrome P450 family 3 subfamily A member 4): biochemical pActivity 5.29
- RORC (RAR related orphan receptor C): biochemical pActivity 4.75
- NFKB2 (nuclear factor kappa B subunit 2): cellular pActivity 4.62
- PHKA2 (phosphorylase kinase regulatory subunit alpha 2): biochemical pActivity 4.9
- HSPD1 (heat shock protein family D (Hsp60) member 1): biochemical pActivity 4.66
- AR (androgen receptor): biochemical pActivity 4.32
- HSPE1 (heat shock protein family E (Hsp10) member 1): biochemical pActivity 4.66
- GROS: biochemical pActivity 4.54
- RAB9A (RAB9A, member RAS oncogene family): biochemical pActivity 5.2
